Organism: Danio rerio
Source: Gene Ontology annotations
Aspect: molecular function
Evidence codes: IBA biological aspect of ancestor; IEA electronic annotation; ISS sequence or structural similarity

Genes annotated directly (4):
- dnajc2 (DnaJ heat shock protein family (Hsp40) member C2): enables, IEA; IBA
- hikeshi (heat shock protein nuclear import factor hikeshi): enables, ISS; IBA
- rnf207b (ring finger protein 207b): enables, IEA; IBA
- sacs (sacsin molecular chaperone): enables, IBA

Genes annotated directly: enables, IEA (4):
- dnajb6b (DnaJ heat shock protein family (Hsp40) member B6b)
- dnaja (DnaJ heat shock protein family (Hsp40) member A)
- rnf207a (ring finger protein 207a)
- ficd (FIC domain protein adenylyltransferase)

GO term: Hsp70 protein binding
Binding to a Hsp70 protein, heat shock proteins around 70kDa in size.
Identifier: GO:0030544
Parent terms: is a heat shock protein binding; is a protein-folding chaperone binding
